Organism: Caenorhabditis elegans
Source: Gene Ontology annotations
Aspect: biological process
Evidence codes: IDA direct assay; IMP mutant phenotype

Genes annotated directly (3):
- cup-4 (Acetylcholine receptor-like protein cup-4): involved in, IDA PMID:19783783; IMP PMID:19783783
- nlp-7 (Neuropeptide-like protein 7): involved in, IDA PMID:19783783; IMP PMID:19783783
- pha-4 (Defective pharyngeal development protein 4): involved in, IDA PMID:19783783

Further genes annotated to more specific terms (1):
hif-1

GO term: response to caloric restriction
A change in state or activity of a cell or an organism (in terms of movement, secretion, enzyme production, gene expression, etc.) as a result of a caloric restriction, insufficient food energy intake.
Identifier: GO:0061771
Parent terms: is a response to stress; is a response to nutrient levels
Child terms with annotated genes: cellular response to caloric restriction (1)
